Organism: Bos taurus
Source: Gene Ontology annotations
Aspect: cellular component
Evidence codes: ISS sequence or structural similarity

Genes annotated directly (2):
- UBE2V1 (ubiquitin conjugating enzyme E2 V1): part of, ISS
- UBE2N (ubiquitin conjugating enzyme E2 N): part of, ISS

GO term: UBC13-MMS2 complex
A heterodimeric ubiquitin conjugating enzyme complex that catalyzes assembly of K63-linked polyubiquitin chains. In Saccharomyces cerevisiae, the complex comprises Ubc13p and Mms2p; in human it comprises UBE2N and UBE2V1/UBE2V2; and in plants UBC35/UBC36 and UEV1A/UEV1B/UEV1C/UEV1D-4.
Identifier: GO:0031372
Synonyms: BEN-UEV1A complex
Parent terms: is a ubiquitin conjugating enzyme complex
